calcium-dependent protein binding
Dictyostelium discoideum, Gene Ontology annotations

Binding to a protein or protein complex in the presence of calcium.

Identifier: GO:0048306
Parent terms: is a protein binding
Aspect: molecular function
Evidence codes: IEA electronic annotation; IPI physical interaction; TAS traceable author statement

Genes annotated directly (6):
- calA (hypothetical protein): enables, IPI with thyB PMID:15883042; IPI with pakB PMID:9774403
- cbpA (calcium-binding protein): enables, IPI with efaAI PMID:10896781
- efaAI (elongation factor 1 alpha): enables, IPI with cbpA PMID:10896781
- pefA (penta EF hand calcium binding protein): enables, IPI with UniProtKB:Q80Y09 PMID:11927596; IEA
- pefB (penta EF hand calcium binding protein): enables, IPI with pefA PMID:11927596; IEA
- sevA (hypothetical protein): enables, TAS PMID:2191567
